Organism: Homo sapiens
Source: Harmonizome dataset Pathway Commons Protein-Protein Interactions
Set type: interacting protein
Association: protein-protein associations from low-throughput or high-throughput protein-protein interaction data
Measurement: association by data aggregation

Genes (3):
- NHERF1 (NHERF family PDZ scaffold protein 1)
- ADORA1 (adenosine A1 receptor)
- NHERF2 (NHERF family PDZ scaffold protein 2)

Gene set: P2RY1
purinergic receptor P2Y, G-protein coupled, 1. The product of this gene belongs to the family of G-protein coupled receptors. This family has several receptor subtypes with different pharmacological selectivity, which overlaps in some cases, for various adenosine and uridine nucleotides. This receptor functions as a receptor for extracellular ATP and ADP. In platelets binding to ADP leads to mobilization of intracellular calcium ions via activation of phospholipase C, a change in platelet shape, and probably to platelet aggregation. [provided by RefSeq, Jul 2008] (NCBI Entrez Gene Database, 5028)
Link: http://www.ncbi.nlm.nih.gov/gene/5028
